congenital hydrocephalus
Homo sapiens, Rat Genome Database disease ontology annotations

A hydrocephalus characterized by fetal or congenital onset.

Identifier: DOID:0070681
Parent terms: is a hydrocephalus
Child terms with annotated genes: congenital hydrocephalus 1 (2); congenital hydrocephalus 2 (2); congenital hydrocephalus 3 (1); congenital hydrocephalus 4 (1); X-linked congenital hydrocephalus (1); Congenital Hydrocephalus 5 (1)
Evidence codes: IAGP association of genotype and phenotype

Genes annotated directly (8):
- CCDC88C (coiled-coil and HOOK domain protein 88C): IAGP from ClinVar PMID:18414213; IAGP from ClinVar PMID:25741868
- IPO11 (importin 11): IAGP from ClinVar PMID:29983323
- L1CAM (L1 cell adhesion molecule): IAGP from ClinVar PMID:25741868
- PTCH1 (patched 1): IAGP from ClinVar PMID:28492532; IAGP from ClinVar PMID:29983323
- RANBP17 (RAN binding protein 17): IAGP from ClinVar PMID:29983323
- SGCD (sarcoglycan delta): IAGP from ClinVar PMID:29983323
- SMARCC1 (SWI/SNF related BAF chromatin remodeling complex subunit C1): IAGP from ClinVar PMID:25741868; IAGP from ClinVar PMID:29983323
- TRIM71 (tripartite motif containing 71): IAGP from ClinVar PMID:25741868; IAGP from ClinVar PMID:29983323

Further genes annotated to more specific terms (4):
- WDR81 (WD repeat domain 81)
- MPDZ (multiple PDZ domain crumbs cell polarity complex component)
- FSD1L (fibronectin type III and SPRY domain containing 1 like)
- ANO6 (anoctamin 6)
